GO term: Wnt-protein binding
Species: Sus scrofa
Database: Gene Ontology annotations
Description: Binding to a Wnt-protein, a secreted growth factor involved in signaling.
Identifier: GO:0017147
Parent terms: is a protein binding
Aspect: molecular function
Evidence codes: IBA biological aspect of ancestor; IEA electronic annotation

Genes annotated directly (2):
- WLS (Wnt ligand secretion mediator): enables, IEA; IBA
- APCDD1 (APC down-regulated 1): enables, IEA; IBA

Genes annotated directly: enables, IBA; IEA (15):
FRZB, FZD1, FZD10, FZD3, FZD6, FZD7, FZD9, ME3, PTPRO, ROR1, ROR2, SFRP1, SFRP2, SFRP4, TRABD2B

Genes annotated directly: enables, IBA (5):
MUSK, FZD8, FZD2, SFRP5, PORCN

Genes annotated directly: enables, IEA (7):
- APCDD1L (APC down-regulated 1 like)
- CTHRC1 (collagen triple helix repeat containing 1)
- FZD5 (frizzled class receptor 5)
- I3LUB6
- LRP5 (LDL receptor related protein 5)
- LRP6 (LDL receptor related protein 6)
- RECK (reversion inducing cysteine rich protein with kazal motifs)
